# leukemia

Organism: Homo sapiens
Source: PTMsigDB
Category: disease-associated sites curated by PhosphoSitePlus

Proteins with sites that go up (5):
- ABL1 (ABL proto-oncogene 1, non-receptor tyrosine kinase): Y257 up; PMID 17164333
- ACAT1 (acetyl-CoA acetyltransferase 1): Y407 up; PMID 27867011
- MYC (MYC proto-oncogene, bHLH transcription factor): S62 up; PMID 16855632
- P68431: K79-m2 up
- PML (PML nuclear body scaffold): K160-sm up
